Organism: Homo sapiens
Source: MSigDB 2026.2.Hs, Human Phenotype Ontology

Members (5):
- NONO (non-POU domain containing octamer binding)
- PQBP1 (polyglutamine binding protein 1)
- TOP2B (DNA topoisomerase II beta)
- UBAP2L (ubiquitin associated protein 2 like)
- SF3B4 (splicing factor 3b subunit 4)

Gene set: HP_SYNOSTOSIS_OF_THUMB_PHALANX
Synostosis of thumb phalanx. Fusion of a phalanx of the thumb with another bone. [https://orcid.org/0000-0002-0736-9199]
Exact source: HP:0009635
